# neural crest cell fate specification

Organism: Danio rerio
Source: FishEnrichr library Phenotype GeneRIF
Set type: genes linked to the term through PubMed papers that mention both

Genes (18):
- foxd3 (forkhead box D3)
- reck (reversion-inducing-cysteine-rich protein with kazal motifs)
- hdac1 (histone deacetylase 1)
- sox10 (SRY-box transcription factor 10)
- sox5 (SRY-box transcription factor 5)
- neurog1 (neurogenin 1)
- bmper (BMP binding endothelial regulator)
- olig4 (oligodendrocyte transcription factor 4)
- ltk (leukocyte receptor tyrosine kinase)
- parp3 (poly (ADP-ribose) polymerase family, member 3)
- zic1 (zic family member 1 (odd-paired homolog, Drosophila))
- zic4 (zic family member 4)
- chd7 (chromodomain helicase DNA binding protein 7)
- mitfa (melanocyte inducing transcription factor a)
- snw1 (SNW domain containing 1)
- prdm1a (PR domain containing 1a, with ZNF domain)
- pax3a (paired box 3a)
- tfap2a (transcription factor AP-2 alpha)
